Relations of Homo sapiens GPR37L1 in MSigDB transcription factor motif sets, through Pathway Commons

GPR37L1 has its expression controlled by HAND1; MYOD1; MYOG; PAX4; REPIN1; TCF12; TFAP4; UBP1.